Organism: Homo sapiens
Source: Harmonizome dataset Pathway Commons Protein-Protein Interactions
Set type: interacting protein
Association: protein-protein associations from low-throughput or high-throughput protein-protein interaction data
Measurement: association by data aggregation

Genes (41):
ZNF462 ZNF592 H2BC21 FAM120C ZNF174 OGT HNF4A DHX30 RANGAP1 PARP12 NEDD8 BCKDK ZNF106 NRF1 ELAVL1 ZNF687 ZMYND11 ALDH18A1 INO80B SPTBN1 SUMO1 RBAK SART1 CHD2 UBC
CHD8 PAX8 PPP1R10 ALPP STOM RREB1 BEND3 ZNF768 ADARB2 ZSCAN12 PRKACA ZNF362 ARID5B ZNF317 WDR33 CENPV

Gene set: RSBN1
round spermatid basic protein 1.  (NCBI Entrez Gene Database, 54665)
Link: http://www.ncbi.nlm.nih.gov/gene/54665
